Organism: Homo sapiens
Source: GTRD 20.06 (part 1 of 3)
Method: at least one ChIP-seq meta-cluster of the factor in the promoter, -1000 to +100 bp from the transcription start site

Bound genes (7543):
RASAL1 ZNF491 HADHB TMEM253 HOXC5 AURKA ENSG00000220412 GZF1 ENSG00000280186 MIR4299 AC122683.1 C12orf75-AS1 EIF2B5 MASP1 PACRG-AS1 RNA5SP139 ATG13 SUPV3L1 ADIPOR2 ENSG00000237158 HNRNPF AC009163.6 PRKAG2 PDCD1 ITGB1BP1
HOXA9 TMEM63B NEDD4 MSL1 VTI1A RN7SL635P DLEU2 PXMP2 GPR19 LINC02243 SLC16A1 ARHGDIA TRANK1 ENTREP2 TMPRSS9 RN7SL774P ENSG00000279650 CETN3-AS1 NEK9 DUSP19 ENSG00000228750 CKLF LINC02274 RNU6-917P IFIT3
ENSG00000250629 RNA5SP333 ACAP2 TNC IP6K1 NMT1 GASK1B-AS1 MRPL37 UBXN10-AS1 MIR760 AC024575.1 CPA2 ENSG00000256640 ENSG00000279243 WDR89 LINC02815 LOC390332 XRRA1 ENSG00000254336 OARD1 PREPL ENSG00000249049 PPA2 PIGU SRSF5
TTC39C-AS1 NALCN CDH2 HMGB1P35 LINC02957 PRSS37 TMEM154 LINC02449 CARD10 CHCHD2 RIF1 RNU7-195P RN7SL36P PPP1R15A COA5 AC068189.1 EGFR GSTZ1 SSR4P1 OAS1 PHYHIP FAXDC2 SEPTIN8 ENSG00000243024 AC004825.2
C19orf33 NR5A2 KDM1A ENSG00000248924 EVA1A DCAF15 DCPH1 FBXO34-AS1 DNAJB11 MIR548C AL133410.1 OCIAD1 CCDC80 MRPL20-AS1 WDR64 ENSG00000236318 FGGY TBX15 COG3 IL19 PSMA2P3 MPP1 PSMB5 LOC100129554 RPL17P19
EDEM1 ENSG00000214439 TMEM39B NFE2L1-DT ENSG00000277981 GSDMC FARS2 AC011897.1 CCNB3 ENSG00000236347 ENSG00000228432 SDC2 ARHGEF10L A1BG RNASEH1 ACLY KCNAB2 SLC10A3 NAPEPLD ZNF391 SPTB MACROD2-IT1 INTS8 ENSG00000254678 TBC1D8
TMEM134 ST7-AS1 BPNT1 ENSG00000133961 GANC GFAP KATNBL1 SDHAP2 FAM89A LAMTOR4 SNHG11 SNX9 AL136439.1 ARMH1 RNU6-927P GLIS3 CYB5B SPRED2 RNF139 TEAD1 AKR1B10P2 LINC02276 SMIM29 MDM2 RIC1
AC115102.1 DTX4 BCAS3 CHD2 DHX36 FUT3 CNIH3 ENSG00000229666 TTC7A PRKAB2 PAIP1 ENSG00000244573 ZDHHC24 ENSG00000247199 ARRDC1 ZBED8L RPRD2 SNX8 ENSG00000116957 ROR1 RNA5SP441 SNHG19 ENSG00000275372 KDM4B AC093424.1
GPR180 SP110 LEMD2 DLG2 SLC33A1 ENSG00000264057 ANKRD1 OVGP1 NECAB3 SRF CXCL10 KCTD9 KANSL3 AL136164.4 RNA5SP223 AC008083.3 ZFP41 PITPNM2 AC092159.3 SOD2 RNU6-1067P SPAM1 NNMT ENSG00000277108 TAS2R2
LINC01890 SIPA1L2 RPS24 COL21A1 HOATZ AC073283.2 ANAPC13 AC130415.1 CPVL COQ9 TCEA2 ENSG00000269014 MAPKAP1 WDFY1 ODAPH ERAL1 PPP2R1B TMEM205 ENSG00000273046 MYZAP GHR ENSG00000251235 ENSG00000236420 PALLD MTND6P14
AP000894.4 RPL13AP2 KPNA7 AMPD2 RNA5SP240 MCM9 ENSG00000242770 PERM1 NDUFB9 ENSG00000115239 TECPR2 MBNL3 MAP1S HMGN1P33 BBS5 AC013394.1 XDH LARS1 ENSG00000268400 SERPINB7 ENSG00000279171 NTRAS PLAU VGLL4 CRISPLD2
UGT2B15 JMJD1C PDXP RPLP0P10 AL355112.1 ZNF276 PLXNB2 AC103925.1 GATAD2B AC010205.1 OSBPL3 SERP1 DNAAF4 AP4B1 AC009478.1 LOC124900275 ENSG00000258082 KRT75 ITGB6 Metazoa_SRP TSPAN19 SLC45A4 LOC100505985 GNB2 CNRIP1
NREP AC008543.5 ENSG00000267001 TCEAL8 RELN RNU6-845P AP005131.2 CHLSN MAFK ENSG00000269388 ARL5AP3 KLK2 TRAF7 EPSTI1 ENSG00000267604 ERMN LOC124906140 PCDHA8 CMTR1 ZBTB7A SOCS2 PPP1R42 PLEKHO1 CEP20 SNX14
SRP68 AP001341.1 MARCOL MCL1 LONP2 KLRG1 EIF3H LINC01010 MAPK3 LAMB3 TMC1 AC110285.5 FAT2 ENSG00000280054 TRAJ3 GFPT1 S100A11 GPRC5A ACTN1 SNHG25 RIMKLB TMEM67 COX6B2 PPP1R3D NGEF
LINC03015 LINC02458 CENPT RPS15 UGT2B4 ENSG00000281311 AC079834.2 AC006482.1 AC073321.1 AC117383.1 ENSG00000254552 FAM240A ENSG00000258633 GATA3 ENSG00000230310 NUCB1 AC092849.2 RPL7AP80 GRK6 RABGGTB SLC41A1 ARPP21-AS1 LOC105378305 CFAP418 NF1
NCK2 SAAL1 PRMT1 RNU6-245P TMEM267 ENSG00000279086 TMX4 SNORC NIPAL3 MITF DLG4 OR2I1 AL021408.1 RCC1 FRMD5 RBMS3-AS2 ENSG00000244479 XPNPEP1 PALS2 DAPP1 SELENOO SNORD60 SCARB1 SNORD118 NARS2
TRPC6P7 WDR59 WARS2-AS1 VBP1 SSBP1 MTHFD2L METTL13 AC073333.1 BTN3A3 DTX3 AC108134.3 LINC00648 COG4 TSPYL4 SCGB1D2 IFT38 ZNF473-AS1 RNVU1-22 PKNOX1 ENSG00000232909 CTDSPL2 SFTA3 CCDC50 ST3GAL6 CFH
AC099524.1 EXOSC4 ANO10 STXBP4 ENSG00000259562 UTP3 PHF14 ENSG00000258611 RPL27 MVB12B CHMP4B STYK1 ATP6V0E1 CLDN7 COMMD4 YJU2 MATCAP1 ZNF774 RHOV AL161772.1 CETN3 RAPGEF5 ZNF563 FBXO24 ENSG00000236107
ZNF107 LOC100131441 CEP164 WWC2-AS1 EOLA1 SH3RF1 MARCHF7 RBM22 ARHGEF2 MESP1 ENSG00000271874 KRABD1 ENSG00000162840 SIN3B TMOD3 TRIM31 HYAL4 BPIFC ENSG00000267174 SCAI TOPBP1 SPINK5 LINC01572 SMC4 WDR54
ENSG00000237021 PACSIN1 ENSG00000273299 DTNA-AS1 ENSG00000255427 MIR16-2 JMY EPS15L1 NEK7 TBX3 ZNF385D-AS2 KDM3A PRRC1 LAMC2 RPL9P25 RNFT1 RTRAF SLC3A2 HOXA11 PITPNC1 LRRC20 FAM13A STON2 ENSG00000224260 LIMA1
PRSS3 SPATS2L AC124276.1 ZNF680 SLC26A8 ENSG00000254929 DBI C12orf76 ALPL CDC42EP2 ESM1 GOLIM4 RASSF8 SEMA5A ATP2A2 DNAAF4-CCPG1 ICMT GALNT3 SIX4 AC009511.2 ERGIC2 UVRAG LINC01903 SYT17 TOGARAM2
ENSG00000277583 SERPINB2 EPHB1 CHEK2 MCM4 AQP7 CARD14 G2E3 ZNF670 AC090409.1 TTC39A-AS1 MIA2 ITGB5 CTNNB1 HAUS2 AC126118.1 SQOR MDM4 NT5DC3 SHB TTC7B AL355297.2 BGLAP COA6 AL133551.1
AC099329.2 HCN3 RIMS1 FASLG VPS54 CCNG2 FKBP5 ENSG00000229447 CFLAR-AS1 RNU4-72P ZFYVE26 CFAP144 PIK3C2A FERMT1 SDK1-AS1 LOC105374971 AL589935.1 TFDP3 EBNA1BP2 FGF21 RPL13AP5 NOP9 AC138932.5 PRKAR1A PROX1-AS1
EGLN2 LAP3P1 TNIP1 L3MBTL4 OPN5 CUL3 RMND5A PSMB11 THSD7B SHOC1 ENSG00000231004 CBR3-AS1 SAA4 ENSG00000283549 THBS4-AS1 RAP1GAP KIF21A MIR8059 LOC124903413 ENSG00000272916 DNAAF5 WDR62 B2M LOC100533631 ENSG00000176124
UGT1A12P AP001107.3 PPP3CB SELENOI ZZEF1 TMEM243 ENSG00000255727 MMP8 SLC44A1 MRLN COQ7-DT ENSG00000259557 MYO3B-AS1 HTRA2 MBL1P FAM86GP WDR36 FCRLB ENSG00000215146 ZBTB38 AL358072.1 CEACAM19 DCAF6 STYX RNU6-883P
PLEKHG6 ENSG00000184220 ENSG00000278388 SEPTIN9 CIC SPDEF AC016700.3 AL392172.1 TDP1 CDKL4 SETDB1 LNPK SHKBP1 CCDC149 SDCCAG8 LINC01436 COASY LY96 LNX1 PPARD ENSG00000257720 AC007952.6 DDX3P2 CDK5RAP1 FLNB
TMED4 OR2G1P ENSG00000257906 SEL1L3 CELSR1 CPSF2 ALDOA AKTIP HERC6 DPP4 ST3GAL2 ENSG00000256407 GALNT7-DT ENSG00000270896 ANKRD20A11P ENSG00000272277 RYR3 STPG1 GMNC TSPAN10 RNU6-144P PPARGC1A AL139099.1 IL17B VPS53
ECHDC1 CALB1 ENSG00000230198 RHOBTB2 NECAP2 RBM4B PHACTR4 CCSER2 GPHN FLVCR1 ITGB1BP2 DDX18 PDIA6 PLXNC1 MIR3611 TIAM2 ENSG00000254887 HNRNPR NUBPL ZBTB8A ZNF608 RNU6-205P PDZPH1P TMCO2 TFG
KAT7 ENSG00000276496 LOC105375070 RSF1 ADGRG1 NPHP4 MALAT1 MIR5702 ENSG00000258469 LOC100128362 AC027702.1 NIBAN2 PRDM10 HELZ EEF1A1P23 ENSG00000233491 CNNM3 ARHGAP35 SOD1P3 SLC39A1 AC092720.1 CYGB RPL30 AC106037.3 ATM
RPL31P24 HPD LINC02133 ZNF776 MIR5700 ENSG00000239944 SLAMF7 LINC01483 AC021594.2 CWF19L1 LINC01915 AC005154.4 ITFG2 ZBED3 WBP11 OAZ2 PNPLA8 ZNF326 FANCL FAM217B GCOM1 ENSG00000197912 PKIG LOC101927259 ATXN1
TUBB2A USP48 NIF3L1 IL17RD MIPOL1 LINC01585 AL359258.2 CYTOR RTN4IP1 POP1 SNORD114-16 RPN2 ZMYND10 ENSG00000253125 ATG10 MIR5094 ENSG00000228328 CARD8-AS1 ENSG00000227671 KLRD1 PRPS1 LOC105369147 DAXX ACSF2 WFS1
ST7-OT4 EIF2AK3-DT DGUOK-AS1 TRIM34 RNU6-560P POLN SEC24B ITGB2 RHOQ MCM8-AS1 TAMM41 AC126178.1 USP43 ENSG00000243440 TRAV32 DMXL2 GLT8D1 NRL ZC3H8 VCPIP1 CCND3 ARSD ENSG00000250603 FAM151B-DT NCK1-DT
CTNS SLC37A3 SMPDL3A HMG20A ADISSP MRPL46 AL353801.1 ZNF875 DAAM1 PLEKHG4 ENSG00000145391 ZNF664 MITD1 TPD52 LINC01870 CLUH TMEM218 CYB5A AL390760.1 PTGR2 AP000697.1 AL662844.4 ENSG00000258215 ENSG00000243402 ZNF410
TRBV30 AK4 PKP4 AC015795.1 PRMT7 AL035658.1 PKP2 SKI RNA5SP108 ENSG00000253512 MBOAT7 ENSG00000225746 AC138057.1 CNDP2 GAB3 LCN2 NADK2 TNRC6B ENSG00000252139 MLH1 PPIL3 ZNF442 MIR107 PSMD2 NOSTRIN
AC010976.1 PLCB2 ARRDC3-AS1 KRT8 TESMIN RN7SL518P KLKP1 C10orf88 RNU2-17P PRIM2 ENSG00000270775 TMPRSS11E FAAP20 ITGBL1 NPNT LOC124904382 PCBP3 AC093843.1 GABPB2 PVT1 ENSG00000224988 C6orf141 AC073389.1 CD320 NUP153
SUOX SAP18 ACSS2 DENND6A COQ5 CCDC12 LINC02310 SEPTIN7P9 DDX42 AC114956.1 ENSG00000267775 NOD1 AC007014.2 AC092546.1 UBE2V1P4 AC067751.1 MIR6070 AC127522.1 CFLAR UBE2Q1 LOC100419912 ENSG00000271430 RADIL RREB1 TOB2
SLC25A23 SEMA3A LINC01960 LURAP1L BUD13 LINC02098 SBDS GRWD1 ITPKB STMND1 ENPP4 TARS2 LAYN PLS1 AC011601.1 CALCOCO2 TMPRSS11F MIR549A RPS27 SUV39H1 OGT ZNF101 COA1 EPN1 ZNF552
IL36RN ENSG00000235045 LINC01234 AC005908.2 DCBLD1 COPG2 RNF167 KMT5A LRRC52-AS1 MMP13 RIC8B ENSG00000276089 AP000777.2 ENSG00000225678 ZNF248 LOC105375635 ENSG00000260927 ERCC4 MIR154 DCXR CRLS1 MBTD1 AREL1 DIP2B LOC100421622
LINC02882 ENSG00000280357 AC011595.2 CCDC137 CDK1 LPAR2 POLH ENSG00000272865 MIR1289-1 TMEM71 TMEM9 DUSP21 RN7SL329P ERC1 IL1B TFF1 OR10J2P SNAPC1 ENSG00000271888 PDYN-AS1 GULP1 ITM2C PCED1B-AS1 FEZ2 EVL
DAZAP2 C10orf95-AS1 LINC00513 SLIT2-IT1 OSBPL8 MEX3C ENSG00000230385 TEP1 CISH C8orf44 AC090572.3 IL11RA POFUT4 TMPRSS7 TRAJ55 TTLL4 SUGT1P1 AL138966.2 MGME1 ENOPH1 CHAF1A CMPK2 AC009495.3 ENSG00000272721 PI4K2A
HIRA BAALC RBM5-AS1 CDK5R2 PPIAP46 ALDH1A2 MTRFR ENSG00000205622 ENSG00000259943 TCP11L2 CAND1 MYL11 PISD SOX9-AS1 SET TPD52L2 PRAG1 TSPAN8 DRC9 SLC4A4 SEC14L1 SLC7A7 ATP7B DUSP22 FCHSD1
KIF17 LOC105370791 NDUFC1 DRD2 VKORC1L1 MPV17 ARTN USP20 RPL23AP55 PRMT5 PPP1R15B ODAD4 SMU1 ENSG00000283156 NBR2 SCUBE1-AS1 VMO1 PLAC9 COG2 RUBCNL PLEKHH2 ENSG00000223745 SLC12A8 HDAC4-AS1 COBLL1
ATP2C2-AS1 SKIC2 ENSG00000233124 FOXL1 RAB37 CHD4 PHC1 MKLN1-AS ENSG00000240759 AMD1 RPL27A EVI5L RBM15 PAM KLHL27 SPTSSB MAB21L3 ENSG00000234695 SFTPD NOSIP DYNC1I1 CD83 ZCCHC8 AL161668.1 FOXD3-AS1
IRAG1-AS1 PCIF1 RN7SL208P USP15 RNU6-784P OXSR1 SLC19A3 MICALL1 PIH1D1 AL355472.2 FOXN2 GDPD4 AC087190.2 LINC00561 RAB11FIP4 TRAPPC6B PPIA NPTX2 AC112236.2 ZNF718 SEC31B ENSG00000180385 LMO7 GORAB-AS1 LINC02831
FNBP4 ENSG00000231169 CENPA MIR4483 ENSG00000263370 ZSWIM1 AAGAB CHAC2 ENSG00000234784 AGT LRRC2-AS1 MIR1262 SERGEF LRRTM3 LINC01767 ENSG00000231529 KLHL20 AC003988.1 LIMCH1 RNA5SP152 PIP5K1C ENSG00000267110 HNRNPL ACTR2 SMAD7
ENSG00000260156 SH3RF2 ANGPT1 PTAFR FBXO34 GLCCI1 ARMH2 RAP1A ZMIZ1 ESF1 ENSG00000266296 UAP1 SAMD4A PARP15 AL353622.2 ENSG00000280060 SMIM29-AS1 POU2F3 LOC124903420 VSTM5 USO1 RNU6-2 COX10 ZEB2 AL513314.2
LAMTOR3 S100A16 E4F1 SPINK6 QTMAN HNRNPK GRHL2 ZNF484 DDR1 KDSR ANKRD28 LINC03013 GRAMD4 LOC105372990 TRIB2 LINC02009 FYB1 ENSG00000250061 ENSG00000229143 RBM25 ENSG00000279689 POP5 CORO1C RN7SKP235 PSD3
AC022098.4 DNAJB12 HEXD AL513321.2 CDKN2C AC111198.1 NCOR1 TRIM69 AC009495.1 RGMB TYRP1 AL034374.1 ENSG00000180189 ENSG00000259788 RNU6-20P ENSG00000244480 FUNDC2 DISC1 CREBL2 RND3 AKAP10 ZDHHC23 DIAPH2 BBS10 EPHA1
SNORD38A TMC5 LINC01227 ZNF83 SH3BP2 MCCC1 RAMP1 MIR190B AC121338.1 TMIGD3 CLK4 ANKRD22 LOC105371508 EFCAB12 C5AR1 VNN3P ANK3 CSNK1D RN7SL817P SNHG29 PPFIBP1 LARS2 HTR3A MRPS14 ENSG00000255641
RPL7AP60 NR2F2-AS1 ENSG00000234999 ASB1 ENSG00000265451 KLRK1 HAT1 CDK2AP2 ENSG00000228081 SMURF2 ENSG00000243680 SIK3 SUN3 GLG1 BMS1P4 EGF PDE4B AL023881.1 FAM50B ZBP1 AQP5-AS1 MMP12 C4orf46 DNAJC4 RNU2-33P
ENSG00000245526 AL138760.1 TBC1D12 RHPN1-AS1 ENSG00000227543 COX8A AC079305.1 ENSG00000254433 VCAN PCDH1 PTPN12 ADGRB2 SPRYD3 RAB3IP AL353740.1 PPP4R3A TRIM27 AL050320.1 LINC02289 TNIK AL109923.1 NAT9 CEP68 AC105177.1 CLEC4OP
ENSG00000227330 NFIB AFDN LOC107986837 UBE3C GDF5 CLEC2D HIVEP1 ADAR MIR3142HG CACNA1D LYRM1 SEMG1 MIR4422HG COPS4 LOC105370777 AP001412.1 IMP4 LINC00501 ENSG00000270811 ENSG00000268364 ENSG00000279879 LOC388282 TMEM116 SLC44A2
RIDAP1 OVOS2P C1orf226 SPRED1 AC019254.1 ST6GAL1 AC083843.2 TCF3 PPM1H AL589990.1 ZBTB11 ARFGEF1 SRSF9 ENSG00000257345 CAPZA1 ANXA11 AC006159.1 LYPLAL1 LIMK1 PDCD6 PI3 BCO1 DDX19B ZSCAN25 EPN2
ENSG00000230570 MAML3 LINC00687 AC015726.1 AC011939.2 MYDGF RN7SL69P GADD45A MTND1P9 IFI6 ANKRD54 MALT1-AS1 TMEM14B SLC6A6 SRGAP3-AS2 ENSG00000236068 YAE1 ZNF92 CHP1 FHIT ARHGAP21 GOLGA4-AS1 IRAG1 MED31 ZCCHC2
OTULINL DLGAP5 ENSA YARS1 MANSC4 ZNF432 RNA5SP345 ENSG00000152926 GAN EML6 ENSG00000227028 LOC105370103 ALDH6A1 GPR179 CCDC42 MDH2 FRG1HP TG PLEKHG3 CEP131 FAF1 BLOC1S5-TXNDC5 LINC02724 ENSG00000260285 CHI3L2
HAUS5-DT RSRC2 NVL ZKSCAN1 ENSG00000258104 AC105450.1 AZGP1P2 ENSG00000230309 PIGF RNU6-658P PDP2 WDR7 SEL1L2 ENSG00000279379 RMND1 EGFLAM-AS4 AL050403.2 ADAMTS6 NTHL1 ENSG00000234323 Z98752.4 MMP7 TUBA4A AC068898.2 NFKBIA
TBC1D22A CSF3R ENSG00000261303 RBM34 ZNF17 YIPF2 GOLM1 KPNA6 TRIM2 SPTLC3 ENSG00000225039 TSPAN13 TRIM44 ANKRD46 LOC124906209 NFKBIZ PRDM1 MIR4425 GTF2B TMEM120B LYPLA2 UBE2E3 AC020651.1 ADAMTS1 HSPA1A
HP1BP3 GLS2 CATSPER2P1 HILPDA-AS1 ACE2 RBBP6 MOV10L1 ENSG00000224412 ENSG00000256044 PFKFB1 TRBV14 BACH2 ENSG00000271538 AP003064.1 ENSG00000238266 ECI1 AC068790.2 DCLK1 ZNF638 SH3TC2-DT MFSD8 INPPL1 RPL10P11 ENSG00000279789 MIR9-3HG
RPL21P96 BYSL SLC24A4 TMEM184A NDFIP2 C1orf141 ACP7 BAK1 LINC01805 AL359397.1 XAB2 SLC20A2 ENSG00000270620 ENSG00000278977 ENSG00000250771 USP24 JPT2 PCLO ZSCAN32 ENSG00000260239 KLF7 ZNF799 NLRP3 MIR1293 EPHA7
CYTH2 LINC01443 DENND5A BTBD2 MIR4642 TBC1D19 GPT2 NAIF1 APH1B CFL2 ISG20L2 CYB561A3 ACTR10 KANSL2 LNCMB1 FUT1 FER LAMA3 ENSG00000259577 AL161729.2 CAMKK1 RC3H2 CCNI INTS3 LOC124903418
FNBP1L LDC1P SMPD1 CTSD ENSG00000254680 SIDT2 REPIN1 AL596247.1 USP47 MSANTD3 CDK17 ETFA PIP5K1B CCDC18 CASZ1 PSMC2 ENSG00000217801 EOLA1-DT LOC124900439 LINC01762 SUPT20H PPP2R1A XPNPEP2 AC011468.3 MARK2
PRKG2-AS1 ITGAE RARS1 AC015712.1 MGAT5 MRPS18A DIO2 AP3B1 ASAP1 AGO2 NTNG1 TRAJ7 ITPR1 DERL1 ERCC6 ENSG00000267318 CENPN LOC100130731 MIR4799 KCTD15 CAVIN2 DAPK2 FAM107B POU2F1 LIN52
LOC100507250 PLCD4 ZNF341-AS1 AC007996.1 ENSG00000279407 LINC00592 MRC2 RGMA KCNB1 PSMF1 CBR3 LTBR ENSG00000242242 ATP6V1G2-DDX39B TMEM169 ENSG00000278972 SPINT1-AS1 PRPSAP1 MOB3B SMYD3 CYP11A1 NUP205 METTL18 AL136298.1 PRRG2
ENSG00000224786 CDHR4 GTF2A2 MAP4 AC073476.4 ANGPTL6 VIM-AS1 ENSG00000232807 SCAMP1-AS1 ENSG00000259637 CHST11 ENSG00000237775 YDJC RHOG PLCXD1 ANTXR2 ENSG00000252409 ENSG00000273541 EXTL3 AC017048.3 AC005540.1 SLC35D4 KCNJ10 RPS18 PARP1
RSRP1 F2RL2 OR8D1 KCNJ1 PLCL1 SANBR CRYGEP ENSG00000197099 BRD4 MEAK7 KLHL41 CRYZL1 ENSG00000272801 FLII ENSG00000229291 PXN RP1 LOC100421126 ENSG00000220204 CSDE1 WEE2-AS1 GEMIN6 ENSG00000253819 LMOD1 LOC101927434
LINC02104 ENSG00000272554 SLC12A4 SP2 ZBTB25 SLC27A5 RPL32P30 THBS1 BMS1P1 AC017076.1 RNU4-1 GBP1P1 LINC02304 ADCK5 BRD2 COQ7 ENSG00000250910 NEMF LOC102724877 RBM5 ENSG00000259441 MAPKAPK3 EPHA4 SVOPL GCNT2P1
CUX1 SLC25A42 EGR2 ACTN4 FARP2 FBLN7 RHEX AC108693.2 AC015819.2 HSPB6 RTN4 ENSG00000223624 MRPL30 STARD3NL ENSG00000275198 RPS6P8 MGAT5B C5orf24 ENSG00000283623 KCTD14 SSUH2 RAD54B ARRDC3 ENSG00000267446 SYTL5
AADACP1 RPS2P37 AC008686.1 ENSG00000240216 STARD13 UGGT1 EFCAB14-AS1 BMERB1 HAVCR1 OR6S1 PAIP2B BANF1 SPINT2 SLC8A3 ZSWIM5 ENSG00000225511 SRPX2 MTM1 EVI2A EHD3 MUC22 KIFBP ENSG00000273297 RGS9BP ABLIM1
DLST ENSG00000280365 ENSG00000226900 AMER1 SEMA6D ENSG00000261017 ENSG00000226803 MRPL41 DHPS ENSG00000126861 WDR77 ZNF765 POLR2M BAZ1A SLC4A9 CCDC13 MED6 SMAD3 SAFB PAX9 RPL5 LINC00862 UBE2J1 VARS1 WNT5A
ELL PRR7 ENSG00000261349 ATG9B GTPBP2 ALAD NFKBIB SMG8 SMAD3-AS1 SLC39A11 LINC01359 NREPP2 AL450306.1 BAIAP2-DT APOO PPP1R35 AC073842.1 ENSG00000258427 CA14 SHROOM3 ENSG00000273961 ENSG00000270604 LOC105374780 THBS4 RBM43
CD55 CDC6 STAMBP KRTAP2-3 DTWD1 ST6GALNAC5 AL139099.4 IL17RC RPL7P60 FBH1 ENSG00000280299 ATF6 ENSG00000239969 LZTFL1 CFAP54 SCGB2A1 IFT46 ENSG00000254271 KANSL1 AF015720.1 SIRT1 DDX47 ENSG00000251011 ACKR2 PRR5L
RAB11FIP5 BBX C2orf78 NKAIN4 CRYZL2P-SEC16B ENSG00000205424 C6orf89 ENSG00000253666 TRIM40 ZBTB17 NUFIP2 ENSG00000234494 ANOS1 PLA2G4C ENSG00000241383 MFSD11 RCHY1 SAFB2 STX17 DHX16 ENSG00000262633 ZNF318 MAP3K9 SLC7A11-AS1 SLC28A2-AS1
TRIM28 CHIA RDUR EMC4 FADS3 ITGAV CDK16 ASMER1 APOL2 AC113192.3 MCTS1 REV1 EME1 RASA1 CNTNAP2 ZNF444 NEURL1 ENOSF1 RBP7 TMPRSS13 ZC3H11D KCTD2 ENSG00000242337 RNA5SP531 SLC22A23
ENSG00000225193 FOXP1 SNHG17 POMT2 JOSD1 RAB6A ENSG00000273571 ATF5 TNRC18 AC025280.1 RPL21P40 BHLHE40-AS1 ENSG00000267375 AC104232.2 WWTR1 LARP4B SMARCB1 ENSG00000223741 PDHX IQGAP2 YTHDC1 MICAL2 TBC1D31 ENSG00000241907 TBC1D10A
MNAT1 GMFB ACBD4 PCDHGA5 AL139118.1 HESX1 ANGEL2 HSPA1L ZDHHC13 RPL35AP17 SYCP2L DAB2 GLDN AC108136.1 MGC16275 LOC105372430 LBP ENSG00000229282 CCND1 ENSG00000274864 ZW10 LOC102724434 SAMSN1 ZNF816 SELENOP
TOMM40L MTMR3 RNA5SP234 EIF3D MINDY4 CFAP74 EPM2AIP1 NTAN1P2 ENSG00000259053 TACO1 RFX8 CUEDC1 FURIN C16orf46-AS1 LINC02906 SPDYC NRBP1 APP DNAJC25-GNG10 AC098850.2 C4orf36 RPSAP72 TUBAP10 CPEB3 KANTR
RASSF4 NCALD TRPM8 FKBP3 LOC124902062 BSDC1 GNAZ RN7SKP134 P2RX7 TMEM87A NCBP1 MEF2C SUDS3 EGFLAM-AS5 ENSG00000280303 ERH SLC25A11 STIP1 TMX2-CTNND1 ZBED3-AS1 RNU6-992P ENSG00000258793 EPOR CRTAP DCP2
AFG2B PDCL CLEC7A SRGAP3 PLG RNU4-41P IQANK1 ENSG00000279673 AACS AC023051.1 CD109 C12orf60 MECP2 TAT-AS1 RN7SL418P SUCLA2 LBH FAM76A DRP2 RPPH1-2P FNTB PEX11B ENSG00000281010 VPS11 AC093512.1
CLGN ID2 AP003555.1 SLC25A16 UBE2Q2P1 BPI ISG20 ENSG00000261072 RN7SL41P CHURC1-FNTB MIR4252 MIR4661 ARSI RPUSD3 MRPS11 ENSG00000264845 NEB LINC01931 ENSG00000269741 PROSER1 TBC1D3P7 RAD9B SLC28A3-AS1 ATAD1 ENTPD7
RCAN1 PIGC RPL8 RANBP3 SLC44A3-AS1 GLUD1P3 TRAPPC2 ABCA4 AL122008.1 HIF1A MIR3622B ENSG00000215905 CACNB1 VEZF1 IARS1 SNRPE LOC100420119 AF121898.1 LRATD1 EFCAB11 ENSG00000213297 LOC124902439 SLC8A2 CHD1 ASTN2
FAM167A ENSG00000279022 CHRNB1 TXNL4B ENSG00000226822 KCNN3 ROR1-AS1 NEK2-DT RNF39 ATF7-NPFF RN7SL446P TMCO5A EPHA6 RPP30 HLTF PRKCE ITGA2 FANK1 RPS19BP1 PSME3IP1 TMEM259 AP001972.2 CAPS2 ENSG00000248807 PNMA1
PSMB10 BATF DOCK9 PHTF2 FSIP1 MCF2L2 LOC124900476 C1orf116 MIR3681HG ZNF25 FRS2 HIBADH CSF2RA ENSG00000270876 TEC THRB NR2C2 STAU2-AS1 ENSG00000197536 AC016396.1 MPIG6B KLHL8 ENSG00000224086 ADIPOR1 IFT172
ENSG00000253702 AC079362.1 IRF2BP2 RNU7-20P LINC01823 CREBRF ERI3 AC092807.3 PELATON FBXO31 MARVELD3 RACK1 AC103591.3 AC018442.2 ENSG00000261635 OAS2 TJP3 ABCC10 PPM1B ENSG00000256100 CIB4 ENSG00000235944 ENTPD5 TPP2 ENSG00000279591
DIPK2B AL161937.1 AL158152.2 ENSG00000279320 ATP6V1A NGDN GARNL3 NELFE BRD3 PPIP5K2 AC009902.3 NUP42 RBMS1 AL035045.1 RNPEP AADACL2 SACK1A PPM1D TCERG1 XXYLT1-AS2 KLHL35 AL161756.1 MAPDA TMC4 ENSG00000248993
CA13 TRPS1 MACO1 BKGD PCBP1-AS1 SPRR1B SRC BCL9L AL391262.1 WRNIP1 LINC02380 BRWD1 ENSG00000228791 CEP95 SRSF7 ENSG00000225935 COLQ TSPAN15 ADAT1 TBL1XR1 ATF6B TINAG RASSF6 FYN LOC100287148
NDRG4 ENSG00000260622 IFTAP NAALADL2 LINC02611 LOC124900268 FAM167B ENSG00000230530 GALNT10 BICRAL STAT4 LOC124902847 ENSG00000258993 FAM9B BCL6 PDE11A LINC00917 RCOR1 ALKBH2 ALDH3A1 BNC2 ENSG00000227243 ENSG00000254305 C10orf95 GATAD2A
DOCK2 MIR6860 MIR6768 LINC01526 HMCN1 LRTM1 INTS2 AC078880.1 LINC02392 AKAP6 ENSG00000237074 TCP11 KDM4A ELL2 CSRNP3 NECAB2 ZNF503-AS1 KLHL28 AL121672.1 ANKRD11 COL9A2 HEATR5A AC111149.2 AL121790.2 AL451069.2
TEDC1 TMEM60 ENSG00000271040 PPARA CX3CR1 ENSG00000235371 ATPAF2 MS4A15 CXCL8 AC007731.3 MIR4669 NHLH2 MEOX1 LINC01275 CCT3 CFAP20DC SBF2-AS1 ENSG00000180867 AC080013.3 ENSG00000257062 MIR3934 RTN2 ENSG00000227036 AC068418.1 AC105935.1
PIP4P2 RNU6-403P NMRAL1 AC117386.2 SNORD114-28 LAT2 STMP1 MIR4522 LINC01013 CBFA2T2 IFT88 CDK6 ENSG00000264772 RRP15 ENSG00000225226 TATDN3 GPRC5D-AS1 ENSG00000278004 AC100791.1 RBSN TLDC2 LINC02205 CNGA3 AC020551.1 CSGALNACT1-AS1
WDR47 TNFRSF10A CCNP CPED1 KRT16 SLAMF9 PKIB SWAP70 ARHGAP18 ENSG00000251182 DEPDC4 GRHL3 ENSG00000279259 NEK6 IZUMO1R RFTN2 ZMYND11 FAM174B KRT4 NFKBIL1 GIGYF2 AC027682.4 ENSG00000215286 ZNF281 ENSG00000272888
MKLN1 PDHA1P1 BMP4 DYRK4 AC016876.3 MAPK8IP3 MROH2B KIF23-AS1 ELMO2 C11orf86 ENSG00000283155 AC127002.2 NAB2 MYH9 LIPA AL592164.1 CRY1 SCN4B SMIM5 LOC105376429 ENSG00000260173 ENSG00000271397 DYNLL1P6 STK39 PIM1
AC087521.3 PPIF FBXL18 EIF5A2 LOC124905119 ARF6 DHCR7 BAHCC1 PADI1 MX2 COMMD7 PTGES FBXO38 ENSG00000266155 ENSG00000217643 SH2D6 ZNF519 AC099509.2 APTX ENSG00000254286 FARS2-AS2 CXXC5 CALCRL PLIN2 ENSG00000258989
VAPA COPS7B AC022001.2 TANC2 POLR1E HECW2 MIR1245B CBX8 ENSG00000250815 ZMPSTE24 RNA5SP442 SLC25A24 DPAGT1 IL20 AC093904.1 CAPN8 AC004917.1 FZD6 SCOC LOC124902709 C2orf92 HCG27 CLDN4 GBA1 ATOSB
CARS2 PDE6D ANKRD13D IQCB1 TRIP11 ENSG00000283000 ALOX5AP PSTK IRF2BPL TRBJ2-1 DGAT1 STAP2 GNAI3 OXR1 ANKRD49 ENSG00000281162 EHBP1 ENSG00000230024 AC104521.1 AC008522.1 IL13RA2 SORD2P ALPP PCF11 AC025576.2
MIR324 CPNE3 TMEM52B MLIP-IT1 RPL5P28 ENSG00000216621 ENSG00000232104 AHI1 PLCG1 ENSG00000250247 SYNE2 RNY1P16 LINC02535 SYVN1 ASCC2 AL359979.1 SRPK1 LOC101928008 GUK1 XPOT JAKMIP1-DT AP001596.1 ENSG00000233058 ARL4A SERPINB5
KNSTRN LRRIQ3 AXIN2 SPINK13 ENSG00000262953 ZDHHC16 ATAD2B YPEL2 TRGV11 NOTCH1 STAT1 PRP4K RNU6-117P LOC102546299 PSMA5 YIPF1 ENSG00000283485 ANAPC5 MIR128-1 ITFG2-AS1 GALK2 AC243960.3 KLHL12 ENSG00000224711 FAM234B
TXNDC15 FRMD4B MMP10 BEND6 LOC124900399 NPTN CNKSR2 PHKA1-AS1 PUS1 AL021578.1 AP000864.1 CYP1B1-AS1 ENSG00000258120 LRBA RPS6P17 PARP2 HMGB2 ENSG00000219993 PKP4-AS1 AURKAIP1 ENSG00000280904 MTURN AL121892.1 SSBP3 RELA
AC100778.2 COL4A6 ZNF274 DOLK ENSG00000224614 ERCC2 GPRC5C AC068985.1 PLEKHG4B CDC42EP1 TGFBR2 STXBP5-AS1 DNAJC27 AC016542.1 SNORD114-24 SSR3 CCDC88C STRIP1 C3AR1 PCAT19 GAPDHP74 SERPINB1 FASTKD1 SYT8 ENSG00000269755
AL358472.4 IL6-AS1 NSMAF CEP152 BLNK ENSG00000264458 ENSG00000255045 NFATC2 RDH10 TNRC6C VRTN EIF4G1 CDH5 ENSG00000277466 SMARCD2 ZNF217 PAPLN TWSG1 CEP250 AC079336.1 ING1 ENSG00000251301 ZXDB ATP5F1E PTPA
ZNF430 UGT1A6 RNF145 ABI1 FAM204A ENSG00000274798 LINC01553 F11R MED15 ENSG00000251317 TACR1-AS1 ARIH2 CUL2 DYNLRB2 PLCE1 AATF HMGCR LHFPL5 EMC3 AFP ENSG00000241572 ENSG00000237234 DYNLL1 S100A3 ENSG00000257531
ENSG00000233766 HOXA11-AS BTBD10 LINC01909 ENSG00000253173 INAVA SNX5 COL6A1 FBXL16 ALG9 ABHD8 ENSG00000262097 ZNF747-DT AP000941.1 ENSG00000280671 LAMB4 ENSG00000245552 CEBPG SRP72P2 NSF CHD8 AC135050.5 TEX12 GAD3P TSEN54

Factor: PBX4 (PBX homeobox 4)
